cellular response to epinephrine stimulus
Homo sapiens, Harmonizome dataset GO Biological Process Annotations 2023

Any process that results in a change in state or activity of a cell (in terms of movement, secretion, enzyme production, gene expression, etc.) as a result of an epinephrine stimulus. Epinephrine is a catecholamine that has the formula C9H13NO3; it is secreted by the adrenal medulla to act as a hormone, and released by certain neurons to act as a neurotransmitter active in the central nervous system. (Gene Ontology, GO_0071872)

Link: http://amigo.geneontology.org/amigo/term/GO_0071872
Set type: biological process
Association: gene-biological process associations from curated gene annotations
Measurement: association by literature curation

Genes (8):
SLC9A1 ATP2B4 SIRT2 SNCA RYR2 KCNQ1 PRKACA PDE4B
